optic papillitis
Homo sapiens, Rat Genome Database disease ontology annotations

An optic neuritis that is characterized by hyperemia, blurring of the disk margins, microhemorrhages, blind spot enlargement, and engorgement of retinal veins resulting in swelling around the optic disc.

Identifier: DOID:10175
Synonyms: papillitis
Parent terms: is a optic neuritis; is a papilledema
Evidence codes: IAGP association of genotype and phenotype

Genes annotated directly (8):
- NLRP3 (NLR family pyrin domain containing 3): IAGP from ClinVar PMID:11992256
- PTEN (phosphatase and tensin homolog): IAGP from ClinVar PMID:10866302
- C3 (complement C3): IAGP from ClinVar PMID:25741868
- PTPN11 (protein tyrosine phosphatase non-receptor type 11): IAGP from ClinVar PMID:11704759
- PUS7 (pseudouridine synthase 7): IAGP from ClinVar PMID:25741868
- TMEM208 (transmembrane protein 208): IAGP from ClinVar PMID:25741868
- HNF4A (hepatocyte nuclear factor 4 alpha): IAGP from ClinVar PMID:18356407
- CAMK2D (calcium/calmodulin dependent protein kinase II delta): IAGP from ClinVar PMID:25741868
